Factor: Zfp217 (zinc finger protein 217)
Organism: Mus musculus
Source: ChIP-Atlas target genes
Method: ChIP-seq peaks within 1 kb of the transcription start site, averaged over public experiments; at most 1,000 genes are listed

Genes ranked by mean peak score (1000):
Tti2 Poldip3 Eapp Gtf3c6 Alyref2 Grcc10 H3f3b H3c6 Rdm1 H4f16 H1f2 H4c14 Polr2a H2bc4 H2ac6 H3c13 H2bc18 H4c4 Tex14 Nabp1 H4c11 H4c3 Tob1 Mknk2 Sde2
Caprin2 Txnip H2bc12 H2ac12 Znfx1 H2ax Arrdc2 H4c8 H1f3 Slc38a2 H3c15 H3c14 H2ac19 H2ac18 Arl15 H4c12 H2bc6 H1f4 Eif4a1 Gadd45a Ftl1 H3c7 H2bc9 H4c9 Ubb
Actb Arl6ip1 Rpl3 Mphosph9 Mtrfr H2bc21 H2ac21 H2ac20 H1f5 Ing1 Med21 Slc2a3 Odad4 H4c18 H4c17 H2bc24 H2bc23 H2ac24 H2ac23 Gadd45b Dhx8 Gapdh Hsp90aa1 Mat2a Calr
H3c2 H2bc15 H2ac15 Tsc22d1 Ddit4 Gtf2a1 H2ac25 Tcte3 Dynlt2a2 Ermardl1 Dynlt2a3 Cd81 Zfp36l1 H2bc22 H2ac22 Marcksl1 H4c2 Tnrc6c Eef1a1 H2bc1 H2ac1 Ddit3 H2bc8 H2ac8 Baiap2
H3c10 H2bc13 H2ac13 Ptma Appbp2 Zfp963 H3c11 Csrnp2 Taf4b Ermardl2 H3c3 Sqstm1 Pdlim7 Hmga1b Hmga1 Ermard Tfcp2l1 Prdx1 Taf13 Id1 Phaf1 Fgf4 Saxo6 Arid5a Btg2
Slbp Btg1 B230219D22Rik H2ac10 Oaz1 Ldhd Klf2 Hexim1 Zbtb37 Stmn1 Pnp H4c1 Sgk1 H4c6 Sox2 Pabpc1 Tubb4b H2bc11 H2ac11 Mapk1 Errfi1 Slc7a5 Zswim7 Ttc19 Arl4d
Ubc Calm1 Vamp1 Hibadh Marf1 Gfpt2 Cdkn1a H2bc3 Dnaja1 Ddhd2 Srsf2 Mfsd11 Ints6 Ifrd1 Dynlt1b Skp1 Ppp1r8 Glul Tpi1 H3c8 Rnf19b Tmem177 C2cd4b Tcf15 Rnaset2b
Rnaset2a Ywhag Ier2 Zfp998 H1f1 Ppia Cdc34 Nufip2 Rab11fip3 Hnrnpab Hhex Pithd1 Odc1 Taok1 Sfi1 Csrp2 Twsg1 Srsf7 Fam53c Wsb1 Rnf149 H3c4 H2bc7 H2ac7 Tsg101
Npm1 Slc66a1 Polr3d Hspa5 Akr7a5 Ube2s Apoe Luzp1 Gtf2b Ccdc107 Atad1 Cox6b2 Map2k2 Eif4g2 Taf11 Rpl41 Anks1 Gpx1 Cirbp Vegfa Rsrp1 Slc25a39 Calu Phf10 Slc3a2
Mob1a Kdm4c Stx12 Klf11 Pafah1b1 Malsu1 Crkl Ctsl Ankfy1 Rapgef6 Cdk10 2410002F23Rik Sdc4 Eef1akmt1 Dnajb9 Rbm28 Sgf29 Tuba1b Bsg Aldoa Tra2b Sin3b Pkp2 Dynll1 Cited2
H2bc14 Ddx11 Ier5l Hsp90ab1 Tubb6 Sh3bp4 Ctdsp2 Pole4 Ctnnb1 Msh3 Dhfr Tmsb10 Cep85 Klhl21 Ier3 Fus Washc4 B4galt3 Hnrnph1 Ddx5 Cep95 Nop2 Paip2b Tuba4a Rbm12
Ppp1r2 Icam1 Cpne1 Ahcy Ogfod3 Hexd Sfpq L2hgdh Dmac2l Tex19.1 Tent4b Uchl1 Ap2a2 Slc2a1 Paip2 Cdc42se2 Bcl2l13 Amd2 Amd1 Rpusd4 Sir2l1 Cpsf6 Rps12 Ttc41 Mpg
Hsp90b1 Snx6 Jpt1 Topbp1 Ldhb Ccnt1 Zfp830 Cct6b Zfand5 Slc31a1 Fzd5 Fkbp15 Pmpca Entr1 Ankle1 Sf3b1 Ccsap Sertad1 Polr2k Prpf3 Pkm Cenpt Sub1 Klf10 Arc
Kctd20 Cdpf1 Mapk14 Dgat2 Slc25a4 Nckipsd Prpf40b Glce Wdr55 Slc61a1 H3c1 Srsf5 Acly Srsf3 Pkd1 Atp13a1 Vac14 Srp54c Srp54b Abi1 Fech Fabp3 Slc25a11 Sh2b1 Rnf167
Abhd17a Rpl12 Lrsam1 Hspa8 Ttpal Insig1 Etnk1 Espl1 Cep72 Tuft1 Arih1 Actr10 Tmed9 Snip1 Rab35 Dnali1 Atf4 Vps52 Rps18 1810009A15Rik Rps2 Psmg1 Hmgn1 Actg1 Tuba1c
Taf2 Rps9 Mysm1 Dnajb2 Ubxn7 Prim2 Paxip1 Ppp1r3c Hmox1 Alas1 Wdr45b Pan3 Lcmt2 Impdh2 BC005537 Mapda Dnmt1 Cdc37l1 Atp1b3 Hnrnpa2b1 Cbx3 Ercc3 Zfp639 Cdk12 Prpsap2
Txn1 Swap70 Irf8 Tada2a Ext1 Dock6 Timcc Tor1aip2 Smtn Rsrc2 Kntc1 Snx30 Xylt2 Rab3gap1 Ppp1r12a Gon4l Polb Nop10 Clcn3 Tagln2 Pradc1 Cct7 Uqcc2 Stim2 Depdc7
Slc30a9 Exoc6b Eif2b3 Sesn2 Lsm14a Cdh1 Acot7 Aasdh Mrpl49 Fau Dpf2 Clp1 Arrdc3 Ppp2r1b Idua Gnai3 Fth1 Dgkq Bzw1 Uspl1 Taf1d Bkgd Hes1 Drg1 Zfp866
F11r Smyd3 Rps20 Cdk1 Rpl10a Klf6 Fos Spryd7 Psme4 Tbc1d20 Nsrp1 Chac2 Atp1a1 Rpl27a Rnf170 Junb Hook3 Ccdc15 Rnf181 Cplane1 Cnbp Thumpd3 Slc20a1 Ercc5 Rps3
Golph3 Atp1b2 Zfp346 Wdr33 Slc9a1 Gadd45g Erc1 Otud3 Ddhd1 Wdr1 Arglu1 Tmem165 Rras2 Msmo1 Mcph1 Abcf1 Spr Sod1 Kdelr2 Hilpda Dbnl Rplp0 Ppp1r15a Ppfibp1 Plekha4
Appl1 Kcnk5 Pitpnb Ube2g1 Ppm1g Pmel Cdk2 Wdr89 Sumo1 Gm45927 Gm13290 Gm13289 Gm13288 Gm13285 Ggcx Egr1 Clk2 Tle4 Pcyox1 Faap100 Ep400 Dgke Chuk Cdc42 Tsc2
Smarca5 Nthl1 Ndel1 Hmox2 Trrap Taf15 Gtf2a2 Glg1 Carhsp1 Fkbp4 Pgrmc1 Clk1 Zfp382 Srrd Man2b1 Hps4 R3hdm4 Naxe Kiss1r Herc1 Gfpt1 Chchd2 Trappc2 Rpl17 Ofd1
H6pd Cdc20 Aplp2 Erf Btbd10 Fam117a Ddi2 Rmc1 Mink1 Depdc5 Nudt2 Kif24 Dgkh Slc18a1 Atp6v1b2 Unc13a Pdxk Trappc1 Tpcn1 Sdha Drc10 H1f0 Cntrob Ccdc127 Polr2j
P4hb Mif Dlc1 Dcakd Arrdc4 Rhot2 Rc3h2 Klf4 Stmp1 Polg2 Tfrc Itga6 Fgfr1 Farsa Ero1a Rubcn Nanp Mogs Cfap97 Hspb1 Cct8 Ankrd26 Slc25a5 Rraga Ifi30
A4galt Aldh3a2 Tmem179b Stard5 Top2a Nipa2 Ints2 Polr2d Zfp397 Tatdn1 Rad51c Psmd7 Pcna Ndufb9 Atp5mc3 Ddx3x Zfp688 Rcn2 Setd5 Ranbp6 Nsmce3 Dusp1 Abhd1 P4ha1 Dbr1
Arf1 Srgap2 Ptpn12 Pisd Ndufc1 Fam72a Uri1 Trp53inp1 Nsf Mthfd2 Knop1 Iqck Tex30 Snrnp27 Wnk1 Urgcp Smg5 Psmd8 Hacd2 Nfrkb Rrm2b Rnf10 Ccnyl1 Acat2 Mob1b
Mlf2 Vmp1 Snapin Rnf146 Ptrh2 Plk2 Hectd4 Zcchc10 Cttn Add3 Top1 Tmsb4x Rasl11b Map3k3 Gorasp2 Ebpl Tubgcp5 Tbc1d10a Rita1 Peli1 Ddx54 Nfyb Dpy19l4 Zfp217 Psen2
Nprl3 Ubl7 Raf1 Fibp Ercc6l2 Zfand6 Ssbp1 Ipmk Brd4 Tnrc6b Tcta Rhoa Pomgnt2 Ccng1 Mmaa 4930447C04Rik Rps28 Rpl23 Ndufa7 Ehmt1 Eef2 Zfp36l2 Zfp319 Usb1 Ssna1
Dhx9 Anapc2 Alg1 Traf4 Tmf1 Nup188 Dolk H2az1 Dhcr7 H2ac4 Zfp598 Slain2 Rnf14 Ipp Hdac1 Clcc1 Rpl6 Pola2 Nop58 Prkag1 Pcmtd1 Gphr Btaf1 Zmym1 Vcl
Pik3c2a Lmtk2 Pitpna Marchf7 Litaf Coro1b Zc3h13 Ulk1 Socs3 Aff4 Tubb2a Tsc22d2 Nptx2 Nipsnap3b Pomp Ncoa4 Mrps26 Hsf1 Gtf2h3 Eif2b1 Bop1 Trim33 Rnf34 Rfk Mtmr10
Zfp664 Mcl1 Hif1an Fxn Dmxl1 Ccdc92 Fubp1 Fbxo21 Dnajb4 Upf3a Txlna Sart3 Rbbp6 Mrpl28 Iscu Abraxas1 Mthfsd Ccnb2 Trp53bp2 Mak16 1700066M21Rik Zfp955b Uqcr11 Hspa1l Hspa1a
Als2 Tmem219 Taf5 Sec23ip Epc1 Cth Rad54l Pnpla8 Myo1e Gpr19 Atp5f1b Usp37 Ube2z Trnau1ap Stat2 Snap23 Nfu1 Map2k1 Cnot9 Zfp936 Zfp11 Wdr19 Mad2l1bp Sppl3 Rbm33
Gls Endog Ddx59 Nol10 Mtdh Cdk13 Rnf169 Nsun3 Dtd2 Diablo Wrap73 Rnf11 Napepld Gpat4 Gk5 Clybl Arrdc1 Zfp706 Txndc17 Pold2 Acer3 4933427D14Rik Usp33 Ncoa3 Grina
Fam43a Dhodh Tmem242 Sav1 Rpusd2 Atg4d Zfyve16 Surf4 Stkld1 Slc1a5 Canx Preb Pcmt1 Nup93 Itpr1 Fanca 4833420G17Rik Ptpn4 Naa30 Trappc14 H3f3a Cdc7 Wdr91 Styxl1 Setd6
Nucleolin Mdh2 Immt Coro1c Ccdc112 Ikzf5 Cab39 Acadsb Znrf2 Wwp1 Tspan15 Ptms Mrps25 Tamalin Echs1 Celf1 Atrip Bltp2 Utp14b Tdp2 Stk36 Srsf4 Rpl21 Rnf25 Psmb6
Acsl3 Acot13 Wwc2 Rad50 Ptpn2 Pcgf3 Lpcat1 Ctsb Tecpr2 Sec62 Rsl1d1 Ost4 Fam168b Cinp Cdadc1 Bag3 Atp6v0b Xpc Sae1 Lsm3 Jarid2 Tor1a Selenot Rpn1 Qsox1
Pim1 Pdlim5 Tgoln2 Tgoln1 Siva1 Rps3a1 Ptp4a2 Kdm2b Dgat1 Vps39 Nudt1 Hspa4 H1f10 Gmcl1 Eif1 Ankrd11 Abcd4 Stk38l Rbm8a Degs1 Crlf3 Snd1 Rps21 Prelid3b Dll1
Cops3 Slc16a1 Rrm2 Pstk Mtmr7 Gtf2f1 Spg7 Psmb2 Nfat5 Jag1 Gpbp1l1 Azin2 Atp1b1 Angel1 Traf7 Setdb2 Rmp64 Gm45935 Cdc73 Cab39l Mtrr Fastkd3 Brap Acad10 4833439L19Rik
Meaf6 Hmgcs1 Alad 4921524J17Rik Vps35 Vps29 Tmem161a Spindoc Sec14l1 Rad9b Orc6 Hap1 Gpam Gnpat Fsaf1 Zswim3 Usp36 Slc30a5 Slc12a4 Serinc3 Morc3 Slc72a1 Fchsd1 Acot8 Zfp119b
Sgta Rpl37a Cnn3 Adarb1 Rpl8 Klc1 Gcc2 Yes1 Tex261 Sphk2 Smurf2 Rpl18 Hlcs Azin1 Tmem123 Slc35f6 Set Nfkbia Ints8 Dock9 Snrpd3 Ppm1d Lsm1 Khsrp Gucd1
